response to fenofibrate
Rattus norvegicus, Gene Ontology annotations

Any process that results in a change in state or activity of a cell or an organism (in terms of movement, secretion, enzyme production, gene expression, etc.) as a result of a fenofibrate stimulus.

Identifier: GO:1901557
Parent terms: is a response to ether; is a response to ketone
Aspect: biological process
Evidence codes: IEP expression pattern; ISO sequence orthology; ISS sequence or structural similarity

Genes annotated directly (3):
- Ucp3 (uncoupling protein 3): involved in, IEP PMID:11934685
- Abcb4 (ATP binding cassette subfamily B member 4): involved in, ISS; ISO
- Fads1 (fatty acid desaturase 1): involved in, IEP PMID:16099631
